Organism: Homo sapiens
Source: DSigDB
Evidence: text mining of abstracts

Genes named with it (3):
- F3 (coagulation factor III, tissue factor): PMID 23892521, 23123574, 21922138, 24400800, 22398912, 23335357
- HAMP (hepcidin antimicrobial peptide): PMID 21867695, 22113871, 23335357, 20980658, 20407805, 24699828
- HBB (hemoglobin subunit beta): PMID 21125135, 22056566, 24068220, 20430253, 19652922, 21859366

Compound: FERROUS SULFATE
